# WHIM syndrome

Organism: Homo sapiens
Source: GenCC gene-disease validity submissions

Genes (1):
- CXCR4 (C-X-C motif chemokine receptor 4): moderate (autosomal dominant, Ambry Genetics); supportive (autosomal dominant, Orphanet) PMID:12692554

Identifier: MONDO:0008674
